GO term: sodium ion export across plasma membrane
Species: Gallus gallus
Database: Gene Ontology annotations
Description: The directed movement of sodium ions from inside of a cell, across the plasma membrane and into the extracellular region.
Identifier: GO:0036376
Synonyms: sodium ion export from cell
Parent terms: is a sodium ion transmembrane transport; is a export across plasma membrane
Aspect: biological process
Evidence codes: IBA biological aspect of ancestor; IEA electronic annotation

Genes annotated directly (6):
- ATP1B1 (ATPase Na+/K+ transporting subunit beta 1): involved in, IBA; IEA
- ATP1A3 (ATPase Na+/K+ transporting subunit alpha 3): involved in, IBA
- ATP12A (ATPase H+/K+ transporting non-gastric alpha2 subunit): involved in, IBA
- ATP1B3 (ATPase Na+/K+ transporting subunit beta 3): involved in, IBA; IEA
- ATP1A2 (ATPase Na+/K+ transporting subunit alpha 2): involved in, IBA
- ATP1A1 (ATPase Na+/K+ transporting subunit alpha 1): involved in, IBA; IEA
